# MP:0005489 vascular smooth muscle hyperplasia

Organism: Mus musculus
Source: Enrichr library MGI Mammalian Phenotype 2017
Set type: genes associated with a phenotype

Genes (9):
- Agt (angiotensinogen)
- Bmal1 (basic helix-loop-helix ARNT like 1)
- Efemp2 (epidermal growth factor-containing fibulin-like extracellular matrix protein 2)
- Itga7 (integrin alpha 7)
- Pgr (progesterone receptor)
- Prkcd (protein kinase C, delta)
- REN
- Serpind1 (serine (or cysteine) peptidase inhibitor, clade D, member 1)
- Vav2 (vav guanine nucleotide exchange factor 2)
